Voltage-gated potassium channel Kv1.3 (KCNA3)
Therapeutic Target Database, clinical trial target

Gene: KCNA3
Synonyms: Voltage-gated potassium channel subunit Kv1.3; Voltage-gated Kv1.3 K(+) channel; Voltage-gated K(+) channel Kv1.3; Potassium channel Kv1.3; KCNA3; HuKIII; HPCN3; HLK3; HGK5
Class: Voltage-gated ion channel
Function: Mediates the voltage-dependent potassium ion permeability of excitable membranes. Assuming opened or closed conformations in response to the voltage difference across the membrane, the protein forms a potassium-selective channel through which potassium ions may pass in accordance with their electrochemical gradient.

Drugs by highest clinical status
Phase 1b/2a: Debio-0824 (inhibitor); Dalazatide (inhibitor)
Terminated: UK-78282 (inhibitor)
Investigative: 2-Methoxy-N-(3-methyl-2-phenyl-butyl)-benzamide (inhibitor); correolide (blocker (channel blocker)); Correloid (inhibitor); CP-339818 (inhibitor); 5-(4-Phenylbutoxy)psoralen (inhibitor); [1-Benzyl-1H-quinolin-(4E)-ylidene]-hexyl-amine (inhibitor); 1-Benzyl-7-chloro-4-hexyloxy-quinolinium (inhibitor); 4-(4-phenoxybutoxy)-7H-furo[3,2-g]chromen-7-one (inhibitor); [14C]TEA (blocker (channel blocker))
